# palindromic rheumatism

Organism: Homo sapiens
Source: Harmonizome dataset DISEASES Text-mining Gene-Disease Association Evidence Scores
Set type: disease
Association: gene-disease associations from automated text-mining of biomedical literature
Measurement: association by text-mining

A syndrome that involves sudden and rapidly developing attacks of arthritis with a remission period that results_in no joint damage or symptoms. (Human Disease Ontology, DOID_1166)

Genes (14):
MEFV, DYNLT1, PRTN3, PADI4, HLA-A, HLA-B, PTPN22, ERBB3, CRP, PTPN12, PTPRD, MRAP, TNFRSF1A, PTPN11
